Organism: Homo sapiens
Source: miEAA, miRTarBase mature

microRNAs (7):
hsa-miR-8485, hsa-miR-520a-5p, hsa-miR-216b-3p, hsa-miR-6837-3p, hsa-miR-3180-5p, hsa-miR-525-5p, hsa-miR-603

microRNA set: C11orf45
